3-phosphoinositide biosynthesis
Homo sapiens, Biocyc, Enrichment Map gene sets

Identifier: PWY-6352

Genes (27):
CDIPT FIG4 PI4K2A PI4K2B PI4KA PI4KB PIK3C2A PIK3C2B PIK3C2G PIK3C3 PIK3CA PIK3CB PIK3CD PIK3CG PIK3R1 PIK3R2 PIK3R3 PIK3R4 PIK3R5 PIK3R6 PIKFYVE PIP4K2B PIP5K1A PIP5K1B PIP5K1C
PIP5KL1 SACM1L
